Organism: Drosophila melanogaster
Source: Alliance of Genome Resources disease annotations
Evidence codes: IEA electronic annotation

Associated genes (4):
- Fum4: implicated via orthology, IEA based on FH (Hsa)
- Fum1: implicated via orthology, IEA based on FH (Hsa)
- Fum3: implicated via orthology, IEA based on FH (Hsa)
- Fum2: implicated via orthology, IEA based on FH (Hsa)

Disease: fumarase deficiency
An amino acid metabolic disorder characterized by metabolic acidosis, elevated levels of fumaric acid in the urine, early-onset hypotonia, profound psychomotor retardation, and brain abnormalities that has material basis in homozygous or compound heterozygous mutation in FH on 1q43.
Identifier: DOID:0111261
Synonyms: FMRD; fumarate hydratase deficiency; fumaric aciduria
Parent terms: is a autosomal recessive disease; is a Muscle Hypotonia; is a Psychomotor Disorders; is a amino acid metabolic disorder
